Organism: Rattus norvegicus
Source: Rat Genome Database, Mammalian Phenotype annotations

Genes whose perturbation gives this phenotype (2):
- Apoa4 (apolipoprotein A4): PMID:31303888
- Lepr (leptin receptor): PMID:23154293; PMID:26537785

Phenotype: hepatic steatosis
an accumulation of fat deposits in the liver
Identifier: MP:0002628
Synonyms: fatty liver; hepatosteatosis; liver adiposis; liver steatosis
Parent terms: is a abnormal liver morphology
